# pregnenolone

Organism: Homo sapiens
Source: Probes & Drugs

Targets (6):
- SHBG (sex hormone binding globulin): biochemical pActivity 7.15
- LMNA (lamin A/C): biochemical pActivity 4.45
- SERPINA6 (serpin family A member 6): biochemical pActivity 5.23
- ESRRA (estrogen related receptor alpha): agonist
- G6PD (glucose-6-phosphate dehydrogenase): cellular pActivity 4.09
- AMPC: biochemical pActivity 6.5
